fibroblast activation
Mus musculus, Gene Ontology annotations

A change in the morphology or behavior of a fibroblast resulting from exposure to an activating factor such as a cellular or soluble ligand.

Identifier: GO:0072537
Parent terms: is a cell activation
Child terms with annotated genes: hepatic stellate cell activation (5)
Aspect: biological process
Evidence codes: IEA electronic annotation; IMP mutant phenotype; ISO sequence orthology

Genes annotated directly (7):
- Fam114a1 (family with sequence similarity 114, member A1): acts upstream of or within, IMP PMID:35671117
- Il17a (interleukin 17A): involved in, IEA; ISO
- Il17ra (interleukin 17 receptor A): involved in, IEA; ISO
- Mdm2 (MDM2 proto-oncogene): involved in, ISO; IEA
- Rgcc (regulator of cell cycle): involved in, IMP PMID:21990365
- Ulk3 (unc-51-like kinase 3): involved in, IEA; ISO
- Zeb2 (zinc finger E-box binding homeobox 2): involved in, ISO

Further genes annotated to more specific terms (5):
Ugt1a1, Myocd, Fabp1, Gclm, Gsk3b
